C1D (Homo sapiens): relations recorded in curated interaction databases

C1D interacts with APP (BioGRID) [PMID 21832049]; CASP6 (IntAct) [PMID 32814053]; CST1 (IntAct/BioGRID) [PMID 28514442]; DIS3 (IntAct/BioGRID) [PMID 28514442, 33961781]; DIS3L (BioGRID) [PMID 33961781]; DNAJB3 (BioGRID) [PMID 33961781]; DOT1L (BioGRID) [PMID 35850772]; EIF4E2 (BioGRID) [PMID 24981860]; EXOSC1 (IntAct/BioGRID) [PMID 26496610, 28514442, 33961781]; EXOSC10 (BIND/IntAct/BioGRID) [PMID 15231747, 17412707, 28514442, 29395067, 33961781]; EXOSC2 (IntAct/BioGRID) [PMID 17412707, 28514442, 33961781]; EXOSC3 (IntAct/BioGRID) [PMID 26186194, 28514442, 33961781]; EXOSC4 (IntAct/BioGRID) [PMID 28514442, 33961781]; EXOSC5 (IntAct/BioGRID) [PMID 24981860, 26496610, 28514442, 33961781]; EXOSC6 (IntAct/BioGRID) [PMID 28514442, 33961781]; EXOSC7 (IntAct/BioGRID) [PMID 26186194, 28514442, 33961781]; EXOSC8 (IntAct/BioGRID) [PMID 26186194, 28514442, 33961781]; EXOSC9 (IntAct/BioGRID) [PMID 26496610, 28514442, 33961781]; GIGYF2 (BioGRID) [PMID 24981860]; GNL2 (BioGRID) [PMID 33961781]; GSC2 (IntAct/BioGRID) [PMID 32296183]; H2BC12L (IntAct/BioGRID) [PMID 30021884]; HDLBP (BioGRID) [PMID 36244648]; HIP1 (IntAct) [PMID 32814053]; HNF4A (BIND) [PMID 14988562].
C1D interacts with HTT (IntAct) [PMID 32814053]; IL23R (IntAct/BioGRID) [PMID 25416956]; LAMP2 (IntAct) [PMID 32814053]; MEN1 (BioGRID) [PMID 35850772]; MPHOSPH6 (IntAct/BioGRID) [PMID 17412707, 28514442, 33961781]; MTREX (IntAct/BioGRID) [PMID 28514442, 33961781]; NCOR1 (BioGRID/HPRD) [PMID 9405624]; NCOR2 (BioGRID/HPRD) [PMID 9405624]; NOL11 (IntAct/BioGRID) [PMID 28514442, 33961781]; NR1D1 (BioGRID) [PMID 9405624]; PCBD2 (IntAct/BioGRID) [PMID 20211142]; PKD2 (BioGRID) [PMID 33961781]; PRKDC (BioGRID/HPRD) [PMID 9679063]; PRPH (BioGRID) [PMID 33961781]; RAF1 (BioGRID) [PMID 36244648]; RAN (IntAct) [PMID 32814053]; RBM7 (IntAct/BioGRID) [PMID 24981860, 28514442, 33961781]; RPL12 (IntAct/BioGRID) [PMID 30021884]; SASH1 (BioGRID) [PMID 30480076]; SH3GLB1 (IntAct/BioGRID) [PMID 32296183, 32814053]; SUOX (IntAct/BioGRID) [PMID 32296183]; THRA (BioGRID) [PMID 9405624]; THRB (BioGRID/HPRD) [PMID 9405624]; TSNAX (BIND/BioGRID/HPRD) [PMID 11801738]; UTP15 (IntAct/BioGRID) [PMID 28514442, 33961781].
C1D interacts with UTP4 (BioGRID) [PMID 33961781]; WDR43 (IntAct/BioGRID) [PMID 28514442, 33961781]; WDR75 (IntAct/BioGRID) [PMID 28514442, 33961781]; WFS1 (IntAct) [PMID 32814053]; ZC3H18 (BioGRID) [PMID 29298432]; ZCCHC8 (IntAct/BioGRID) [PMID 28514442, 33961781]; ZFC3H1 (IntAct/BioGRID) [PMID 28514442, 33961781]; ZGPAT (IntAct/BioGRID) [PMID 32296183].